Microphthalmia with brain and digit anomalies
Homo sapiens, Orphanet rare diseases and associated genes

Microphthalmia with brain and digit anomalies is characterised by anophthalmia or microphthalmia, retinal dystrophy, and/or myopia, associated in some cases with cerebral anomalies. It has been described in two families. Polydactyly may also be present. Linkage analysis allowed identification of mutations in the  BMP4 gene, which has already been shown to play a role in eye development.

Identifier: ORPHA:139471
Parent terms: is a Syndromic microphthalmia-anophthalmia-coloboma; is a Multiple congenital anomalies/dysmorphic syndrome-intellectual disability; is a Genetic multiple congenital anomalies/dysmorphic syndrome-intellectual disability; is a Syndromic genetic cataract; is a Syndromic cataract

Associated genes (1):
- BMP4 (bone morphogenetic protein 4): disease-causing germline mutation(s), PMID:18252212
